Organism: Caenorhabditis elegans
Source: Alliance of Genome Resources curated wild-type expression

Genes expressed here (81):
- abcx-1 (ABC transporter family G domain-containing protein): (Nematoda Life Stage, in situ reporter) PMID:21408209
- ace-2 (Carboxylic ester hydrolase): (Nematoda Life Stage, in situ reporter) PMID:12911746
- apl-1 (Amyloid-beta-like protein): (Nematoda Life Stage, in situ reporter) PMID:20862215
- arl-1 (ADP-ribosylation factor-like protein 1): (Nematoda Life Stage, in situ reporter) PMID:21408209
- bli-1 (Cuticle collagen bli-1): (L4 larva Ce, expression assay) PMID:38924277
- blmp-1 (B lymphocyte-induced maturation protein 1 homolog): (Nematoda Life Stage, in situ reporter) PMID:21408209
- btbd-10 (BTB domain-containing protein): (Nematoda Life Stage, in situ reporter) PMID:11997343
- cdc-42 (Cell division control protein 42 homolog): (Nematoda Life Stage, in situ reporter) PMID:29608564
- ceh-14 (LIM/homeobox protein ceh-14): (Nematoda Life Stage, in situ reporter) PMID:11180807
- ceh-88 (Homeobox domain-containing protein): (Nematoda Life Stage, in situ reporter) PMID:17244357
- cki-1 (Cyclin-dependent kinase inhibitor 1): (Nematoda Life Stage, in situ reporter) PMID:17251264
- cri-2 (Putative metalloproteinase inhibitor tag-225): (Nematoda Life Stage, in situ reporter) PMID:17848203
- cut-6 (Cuticlin-6): (Nematoda Life Stage, in situ reporter) PMID:12921736
- daf-4 (Cell surface receptor daf-4;Serine/threonine-protein kinase receptor;receptor protein serine/threonine kinase): (Nematoda Life Stage, in situ reporter) PMID:9334330; (Nematoda Life Stage, in situ reporter) PMID:21408209
- dmd-3 (Doublesex- and mab-3-related transcription factor dmd-3): (Nematoda Life Stage, in situ reporter) PMID:18550714
- elt-3 (Transcription factor elt-3): (Nematoda Life Stage, immunohistochemistry) PMID:10191044
- grl-26 (Ground-like domain-containing protein): (L4 larva Ce, expression assay) PMID:38924277
- H10E21.1 (Transposase): (Nematoda Life Stage, in situ reporter) PMID:11997343
- hpl-1 (Chromobox protein homolog hpl-1): (Nematoda Life Stage, in situ reporter) PMID:16905130
- inx-11 (Innexin;Innexin-11): (Nematoda Life Stage, in situ reporter) PMID:12064609
- inx-12 (Innexin-12): (Nematoda Life Stage, in situ reporter) PMID:21408209
- inx-13 (Innexin): (Nematoda Life Stage, in situ reporter) PMID:21408209
- itr-1 (Inositol 1,4,5-trisphosphate receptor itr-1): (Nematoda Life Stage, in situ reporter) PMID:10499793
- let-7 (ncRNA): (Nematoda Life Stage, in situ reporter) PMID:18981266
- lin-29 (C2H2-type domain-containing protein;Zinc finger transcription factor lin-29): (Nematoda Life Stage, immunohistochemistry) PMID:8756296
- lin-4 (ncRNA): (Nematoda Life Stage, in situ reporter) PMID:18981266
- lin-44 (Abnormal cell lineage protein 44): (Nematoda Life Stage, RNA in situ) PMID:21653614; (Nematoda Life Stage, RNA in situ) PMID:7553861; 3 more
- lon-3 (Cuticle collagen lon-3): (Nematoda Life Stage, in situ reporter) PMID:12019225
- mab-23 (DM domain-containing protein mab-23): (Nematoda Life Stage, in situ reporter) PMID:12231628
- mfb-1 (F-box domain-containing protein): (Nematoda Life Stage, in situ reporter) PMID:15507120
- mir-230 (ncRNA): (Nematoda Life Stage, in situ reporter) PMID:18981266
- mir-231 (ncRNA): (Nematoda Life Stage, in situ reporter) PMID:18981266
- mir-235 (ncRNA): (Nematoda Life Stage, in situ reporter) PMID:18981266
- mir-237 (ncRNA): (Nematoda Life Stage, in situ reporter) PMID:18981266
- mir-238 (ncRNA): (Nematoda Life Stage, in situ reporter) PMID:18981266
- mir-241 (ncRNA): (Nematoda Life Stage, in situ reporter) PMID:18981266
- mir-245 (ncRNA): (Nematoda Life Stage, in situ reporter) PMID:18981266
- mir-35 (ncRNA): (Nematoda Life Stage, in situ reporter) PMID:18981266
- mir-359 (ncRNA): (Nematoda Life Stage, in situ reporter) PMID:18981266
- mir-41 (ncRNA): (Nematoda Life Stage, in situ reporter) PMID:18981266
- mir-42 (ncRNA): (Nematoda Life Stage, in situ reporter) PMID:18981266
- mir-44 (ncRNA): (Nematoda Life Stage, in situ reporter) PMID:18981266
- mir-46 (ncRNA): (Nematoda Life Stage, in situ reporter) PMID:18981266
- mir-47 (ncRNA): (Nematoda Life Stage, in situ reporter) PMID:18981266
- mir-53 (ncRNA): (Nematoda Life Stage, in situ reporter) PMID:18981266
- mir-57 (ncRNA): (Nematoda Life Stage, in situ reporter) PMID:18981266
- mir-71 (ncRNA): (Nematoda Life Stage, in situ reporter) PMID:18981266
- mir-785 (ncRNA): (Nematoda Life Stage, in situ reporter) PMID:18981266
- mir-788 (ncRNA): (Nematoda Life Stage, in situ reporter) PMID:18981266
- mir-79 (ncRNA): (Nematoda Life Stage, in situ reporter) PMID:18981266
- mir-84 (ncRNA): (Nematoda Life Stage, in situ reporter) PMID:18981266
- mlt-10 (Molting protein mlt-10): (Nematoda Life Stage, in situ reporter) PMID:16122351; (Nematoda Life Stage, in situ reporter) PMID:20335506
- mlt-8 (uncharacterized protein): (Nematoda Life Stage, in situ reporter) PMID:16122351
- mom-2 (Protein mom-2): (Nematoda Life Stage, in situ reporter) PMID:19154732
- nas-33 (Zinc metalloproteinase nas-33): (Nematoda Life Stage, in situ reporter) PMID:20109220
- nas-36 (Zinc metalloproteinase nas-36): (Nematoda Life Stage, in situ reporter) PMID:15255192
- nas-37 (Zinc metalloproteinase nas-37): (Nematoda Life Stage, in situ reporter) PMID:15255192
- nhr-206 (Nuclear receptor): (Nematoda Life Stage, in situ reporter) PMID:20460175
- nhr-208 (Nuclear Hormone Receptor family): (Nematoda Life Stage, in situ reporter) PMID:20460175
- nhr-25 (Nuclear hormone receptor family member nhr-25): (Nematoda Life Stage, in situ reporter) PMID:21408209
- nhr-41 (Nuclear Hormone Receptor family;Nuclear hormone receptor E75;Nuclear receptor): (Nematoda Life Stage, in situ reporter) PMID:14738886
- nob-1 (Homeobox protein nob-1): (Nematoda Life Stage, in situ reporter) PMID:21408209
- nud-2 (Protein nud-2): (Nematoda Life Stage, in situ reporter) PMID:11997343
- peb-1 (FLYWCH-type zinc finger-containing protein peb-1): (Nematoda Life Stage, immunohistochemistry) PMID:11203704; (Nematoda Life Stage, in situ reporter) PMID:11203704
- qua-1 (Protein qua-1): (Nematoda Life Stage, in situ reporter) PMID:16122351; (Nematoda Life Stage, in situ reporter) PMID:16502424
- R09A8.5 (Protein TEX261): (Nematoda Life Stage, in situ reporter) PMID:11997343
- rncs-1 (ncRNA): (Nematoda Life Stage, in situ reporter) PMID:18723671
- sem-4 (Spalt-like protein sem-4): (Nematoda Life Stage, in situ reporter) PMID:10926783
- sma-3 (Dwarfin sma-3): (Nematoda Life Stage, in situ reporter) PMID:21408209
- smf-3 (NRAMP-like transporter smf-3): (Nematoda Life Stage, in situ reporter) PMID:19924247
- smoc-1 (Thyroglobulin type-1 domain-containing protein): (larva Ce, in situ reporter) PMID:30518528; (adult Ce, in situ reporter) PMID:30518528
- sur-5 (Acetoacetyl-CoA synthetase): (Nematoda Life Stage, in situ reporter) PMID:9671465
- sys-1 (Beta-catenin homolog sys-1): (Nematoda Life Stage, in situ reporter) PMID:21408209
- tmem-184 (Transmembrane protein 184B): (Nematoda Life Stage, in situ reporter) PMID:11997343
- unc-73 (CRAL-TRIO domain-containing protein;DH domain-containing protein;Rho guanine nucleotide exchange factor 26;Triple functional domain protein): (Nematoda Life Stage, in situ reporter) PMID:9529254
- vab-7 (Homeobox protein vab-7): (Nematoda Life Stage, immunohistochemistry) PMID:11861469
- vav-1 (Protein vav;Protein vav-1): (Nematoda Life Stage, in situ reporter) PMID:21408209
- vha-17 (V-type proton ATPase subunit e): (Nematoda Life Stage, immunohistochemistry) PMID:15866168
- wrt-1 (Warthog protein 1 N-product): (Nematoda Life Stage, in situ reporter) PMID:10523520
- wrt-4 (Warthog protein 4 N-product): (Nematoda Life Stage, in situ reporter) PMID:10523520
- wrt-8 (Warthog protein 8 N-product): (Nematoda Life Stage, in situ reporter) PMID:10523520

Structure: hyp8
Tail ventral hypodermis, 8th hypodermis cell
Identifier: WBbt:0004381
Parent terms: is a hypodermal cell; part of tail hypodermis
